Organism: Homo sapiens
Source: miEAA, miRPathDB GO Biological process mature

microRNAs (1):
- hsa-miR-34a-5p

microRNA set: negative regulation of cytokine secretion
